cysteine-dependent adenosine diphosphate thiazole synthase activity
Saccharomyces cerevisiae S288C, Gene Ontology annotations

Catalysis of the reaction: [ADP-thiazole synthase]-L-cysteine + glycine + NAD(+) = [ADP-thiazole synthase]-dehydroalanine + ADP-5-ethyl-4-methylthiazole-2-carboxylate + 2 H(+) + 3 H2O + nicotinamide.

Identifier: GO:0160205
Synonyms: suicide thiamine thiazole synthase activity
Parent terms: is a pentosyltransferase activity
Aspect: molecular function
Evidence codes: IDA direct assay; IEA electronic annotation; RCA reviewed computational analysis

Genes annotated directly (1):
- THI4 (thiamine thiazole synthase): enables, IDA PMID:22031445; IEA; RCA (part of thiamine biosynthetic process; occurs in cytosol; has input glycine zwitterion; has input NAD(1-); has output ADP-5-ethyl-4-methylthiazole-2-carboxylate(3-))
